# C1S

Organism: Homo sapiens
Source: miEAA, NPInter mature

microRNAs (31):
hsa-miR-30d-3p, hsa-miR-33a-3p, hsa-miR-1909-3p, hsa-miR-130a-3p, hsa-miR-711, hsa-miR-3153, hsa-miR-622, hsa-miR-432-3p, hsa-miR-454-3p, hsa-miR-138-2-3p, hsa-miR-411-3p, hsa-miR-206, hsa-miR-580-3p, hsa-miR-33b-3p, hsa-miR-197-3p, hsa-miR-30a-3p, hsa-miR-433-3p, hsa-miR-301a-3p, hsa-miR-586, hsa-miR-487a-3p, hsa-miR-186-3p, hsa-miR-634, hsa-miR-1272, hsa-miR-618, hsa-miR-301b-3p,
hsa-miR-154-3p, hsa-miR-30e-3p, hsa-miR-3171, hsa-miR-4295, hsa-miR-485-3p, hsa-miR-130b-3p
